Organism: Homo sapiens
Source: miEAA, GO Annotations indirect mature

microRNAs (31):
- hsa-let-7b-5p
- hsa-miR-1-3p
- hsa-miR-125a-5p
- hsa-miR-16-5p
- hsa-miR-188-3p
- hsa-miR-192-5p
- hsa-miR-26b-5p
- hsa-miR-29a-3p
- hsa-miR-324-5p
- hsa-miR-335-5p
- hsa-miR-342-3p
- hsa-miR-3670
- hsa-miR-377-3p
- hsa-miR-3912-3p
- hsa-miR-4268
- hsa-miR-4279
- hsa-miR-4287
- hsa-miR-4670-3p
- hsa-miR-4685-3p
- hsa-miR-4773
- hsa-miR-4780
- hsa-miR-5193
- hsa-miR-521
- hsa-miR-532-3p
- hsa-miR-589-3p
- hsa-miR-623
- hsa-miR-660-3p
- hsa-miR-6749-3p
- hsa-miR-6780b-3p
- hsa-miR-9-5p
- hsa-miR-98-5p

microRNA set: interleukin-1 receptor antagonist activity (GO:0005152)
